Organism: Homo sapiens
Source: Harmonizome dataset HMDB Metabolites of Enzymes
Set type: metabolite
Association: protein-metabolite associations by manual literature curation
Measurement: association by literature curation

Genes (34):
- APOC3 (apolipoprotein C3)
- MOGAT3 (monoacylglycerol O-acyltransferase 3)
- APOA4 (apolipoprotein A4)
- APOE (apolipoprotein E)
- PNPLA3 (patatin like domain 3, 1-acylglycerol-3-phosphate O-acyltransferase)
- APOA1 (apolipoprotein A1)
- P4HB (prolyl 4-hydroxylase subunit beta)
- PLB1 (phospholipase B1)
- APOA5 (apolipoprotein A5)
- MOGAT2 (monoacylglycerol O-acyltransferase 2)
- CD36 (CD36 molecule (CD36 blood group))
- MOGAT1 (monoacylglycerol O-acyltransferase 1)
- MTTP (microsomal triglyceride transfer protein)
- APOB (apolipoprotein B)
- CPT2 (carnitine palmitoyltransferase 2)
- LIPG (lipase G, endothelial type)
- CEL (carboxyl ester lipase)
- DGAT2 (diacylglycerol O-acyltransferase 2)
- PNLIPRP1 (pancreatic lipase related protein 1)
- SLC27A1 (solute carrier family 27 member 1)
- PNLIP (pancreatic lipase)
- CES1 (carboxylesterase 1)
- CETP (cholesteryl ester transfer protein)
- PNPLA4 (patatin like domain 4, phospholipase and triacylglycerol lipase)
- LIPC (lipase C, hepatic type)
- PNLIPRP2 (pancreatic lipase related protein 2 (gene/pseudogene))
- LIPE (lipase E, hormone sensitive type)
- CPT1B (carnitine palmitoyltransferase 1B)
- LIPA (lipase A, lysosomal acid type)
- LPL (lipoprotein lipase)
- CPT1A (carnitine palmitoyltransferase 1A)
- DGAT1 (diacylglycerol O-acyltransferase 1)
- LIPF (lipase F, gastric type)
- MGLL (monoglyceride lipase)

Set: TG(18:1(9Z)/20:3n6/22:4(7Z,10Z,13Z,16Z))
Link: http://www.hmdb.ca/metabolites/HMDB50072
